Disease: hemophilia B
Species: Homo sapiens
Database: GenCC gene-disease validity submissions
Identifier: MONDO:0010604

Genes (1):
- F9 (coagulation factor IX): definitive (x-linked, ClinGen) PMID:3286010 PMID:3416069; strong (x-linked, Labcorp Genetics (formerly Invitae)) PMID:20301668; strong (x-linked, PanelApp Australia) PMID:3001143 PMID:9016521; definitive (x-linked recessive, Natera)
